Organism: Drosophila melanogaster
Source: Alliance of Genome Resources disease annotations
Evidence codes: IEA electronic annotation

Associated genes (3):
- p23 (p23): marker via orthology, IEA based on PTGES3 (Hsa)
- agt (O-6-alkylguanine-DNA alkyltransferase): implicated via orthology, IEA based on MGMT (Hsa)
- Rbf2 (Retinoblastoma-family protein 2): implicated via orthology, IEA based on RB1 (Hsa)

Disease: oligodendroglioma
A relatively slow-growing glioma that is derived from oligodendrocytes and tends to occur in the cerebral hemispheres, thalamus, or lateral ventricle. They may present at any age, but are most frequent in the third to fifth decades, with an earlier incidence peak in the first decade. Histologically, these tumors are encapsulated, relatively avascular, and tend to form cysts and microcalcifications. Neoplastic cells tend to have small round nuclei surrounded by unstained nuclei. The tumors may vary from well-differentiated to highly anaplastic forms. (From DeVita et al., Cancer: Principles and Practice of Oncology, 5th ed, p2052; Adams et al., Principles of Neurology, 6th ed, p655)
Identifier: DOID:3181
Synonyms: oligodendroblastoma; oligodendroblastomas; oligodendroglial neoplasm; oligodendroglial tumor; oligodendrogliomas; well differentiated oligodendroglioma
Parent terms: is a high grade glioma
